microRNA set: NMRK2
Species: Homo sapiens
Database: miEAA, miRTarBase mature

microRNAs (2):
hsa-miR-181a-5p hsa-miR-26b-5p
